# potassium channel complex

Organism: Homo sapiens
Source: Harmonizome dataset GO Cellular Component Annotations 2015
Set type: cellular component

An ion channel complex through which potassium ions pass. (Gene Ontology, GO_0034705)

Genes (83):
- ABCC8 (ATP binding cassette subfamily C member 8)
- ABCC9 (ATP binding cassette subfamily C member 9)
- AKAP9 (A-kinase anchoring protein 9)
- CNTN2 (contactin 2)
- CNTNAP1 (contactin associated protein 1)
- CNTNAP2 (contactin associated protein 2)
- CTTN (cortactin)
- DLG2 (discs large MAGUK scaffold protein 2)
- DLG4 (discs large MAGUK scaffold protein 4)
- DPP6 (dipeptidyl peptidase like 6)
- HCN2 (hyperpolarization activated cyclic nucleotide gated potassium and sodium channel 2)
- KCNA1 (potassium voltage-gated channel subfamily A member 1)
- KCNA10 (potassium voltage-gated channel subfamily A member 10)
- KCNA2 (potassium voltage-gated channel subfamily A member 2)
- KCNA3 (potassium voltage-gated channel subfamily A member 3)
- KCNA4 (potassium voltage-gated channel subfamily A member 4)
- KCNA5 (potassium voltage-gated channel subfamily A member 5)
- KCNA6 (potassium voltage-gated channel subfamily A member 6)
- KCNA7 (potassium voltage-gated channel subfamily A member 7)
- KCNAB1 (potassium voltage-gated channel subfamily A regulatory beta subunit 1)
- KCNAB2 (potassium voltage-gated channel subfamily A regulatory beta subunit 2)
- KCNB1 (potassium voltage-gated channel subfamily B member 1)
- KCNB2 (potassium voltage-gated channel subfamily B member 2)
- KCNC1 (potassium voltage-gated channel subfamily C member 1)
- KCNC2 (potassium voltage-gated channel subfamily C member 2)
- KCNC3 (potassium voltage-gated channel subfamily C member 3)
- KCNC4 (potassium voltage-gated channel subfamily C member 4)
- KCND1 (potassium voltage-gated channel subfamily D member 1)
- KCND2 (potassium voltage-gated channel subfamily D member 2)
- KCND3 (potassium voltage-gated channel subfamily D member 3)
- KCNE1 (potassium voltage-gated channel subfamily E regulatory subunit 1)
- KCNE2 (potassium voltage-gated channel subfamily E regulatory subunit 2)
- KCNE3 (potassium voltage-gated channel subfamily E regulatory subunit 3)
- KCNE5 (potassium voltage-gated channel subfamily E regulatory subunit 5)
- KCNF1 (potassium voltage-gated channel modifier subfamily F member 1)
- KCNG1 (potassium voltage-gated channel modifier subfamily G member 1)
- KCNG2 (potassium voltage-gated channel modifier subfamily G member 2)
- KCNG3 (potassium voltage-gated channel modifier subfamily G member 3)
- KCNG4 (potassium voltage-gated channel modifier subfamily G member 4)
- KCNH1 (potassium voltage-gated channel subfamily H member 1)
- KCNH2 (potassium voltage-gated channel subfamily H member 2)
- KCNH4 (potassium voltage-gated channel subfamily H member 4)
- KCNH5 (potassium voltage-gated channel subfamily H member 5)
- KCNIP1 (potassium voltage-gated channel interacting protein 1)
- KCNIP2 (potassium voltage-gated channel interacting protein 2)
- KCNIP3 (potassium voltage-gated channel interacting protein 3)
- KCNIP4 (potassium voltage-gated channel interacting protein 4)
- KCNJ1 (potassium inwardly rectifying channel subfamily J member 1)
- KCNJ11 (potassium inwardly rectifying channel subfamily J member 11)
- KCNJ14 (potassium inwardly rectifying channel subfamily J member 14)
- KCNJ16 (potassium inwardly rectifying channel subfamily J member 16)
- KCNJ2 (potassium inwardly rectifying channel subfamily J member 2)
- KCNJ3 (potassium inwardly rectifying channel subfamily J member 3)
- KCNJ4 (potassium inwardly rectifying channel subfamily J member 4)
- KCNJ5 (potassium inwardly rectifying channel subfamily J member 5)
- KCNJ6 (potassium inwardly rectifying channel subfamily J member 6)
- KCNJ8 (potassium inwardly rectifying channel subfamily J member 8)
- KCNK1 (potassium two pore domain channel subfamily K member 1)
- KCNK2 (potassium two pore domain channel subfamily K member 2)
- KCNK4 (potassium two pore domain channel subfamily K member 4)
- KCNK6 (potassium two pore domain channel subfamily K member 6)
- KCNMA1 (potassium calcium-activated channel subfamily M alpha 1)
- KCNMB1 (potassium calcium-activated channel subfamily M regulatory beta subunit 1)
- KCNMB2 (potassium calcium-activated channel subfamily M regulatory beta subunit 2)
- KCNMB3 (potassium calcium-activated channel subfamily M regulatory beta subunit 3)
- KCNMB4 (potassium calcium-activated channel subfamily M regulatory beta subunit 4)
- KCNN1 (potassium calcium-activated channel subfamily N member 1)
- KCNN4 (potassium calcium-activated channel subfamily N member 4)
- KCNQ1 (potassium voltage-gated channel subfamily Q member 1)
- KCNQ2 (potassium voltage-gated channel subfamily Q member 2)
- KCNQ3 (potassium voltage-gated channel subfamily Q member 3)
- KCNQ4 (potassium voltage-gated channel subfamily Q member 4)
- KCNQ5 (potassium voltage-gated channel subfamily Q member 5)
- KCNS1 (potassium voltage-gated channel modifier subfamily S member 1)
- KCNS2 (potassium voltage-gated channel modifier subfamily S member 2)
- KCNS3 (potassium voltage-gated channel modifier subfamily S member 3)
- KCNT1 (potassium sodium-activated channel subfamily T member 1)
- KCNT2 (potassium sodium-activated channel subfamily T member 2)
- KCNU1 (potassium calcium-activated channel subfamily U member 1)
- KCNV1 (potassium voltage-gated channel modifier subfamily V member 1)
- KCNV2 (potassium voltage-gated channel modifier subfamily V member 2)
- LRRC26 (leucine rich repeat containing 26)
- NOS1AP (nitric oxide synthase 1 adaptor protein)

Link: http://amigo.geneontology.org/amigo/term/GO:0034705
